# dihydropyrimidinase activity

Organism: Macaca mulatta
Source: Gene Ontology annotations
Aspect: molecular function
Evidence codes: IBA biological aspect of ancestor; IEA electronic annotation

Catalysis of the reaction: 5,6-dihydrouracil + H2O = 3-ureidopropionate.

Genes annotated directly (1):
- DPYS (dihydropyrimidinase): enables, IEA; IBA

Shown not to apply (5):
- DPYSL3 (dihydropyrimidinase like 3): enables, IBA
- DPYSL5 (dihydropyrimidinase like 5): enables, IBA
- DPYSL4 (dihydropyrimidinase like 4): enables, IBA
- CRMP1 (collapsin response mediator protein 1): enables, IBA
- DPYSL2 (dihydropyrimidinase like 2): enables, IBA

Identifier: GO:0004157
Parent terms: is a hydrolase activity, acting on carbon-nitrogen (but not peptide) bonds, in cyclic amides
